# Asparagine N-linked glycosylation

Organism: Homo sapiens
Source: miEAA, miRPathDB Reactome mature

microRNAs (15):
- hsa-miR-1296-5p
- hsa-miR-152-3p
- hsa-miR-26a-5p
- hsa-miR-30a-5p
- hsa-miR-30b-5p
- hsa-miR-30c-5p
- hsa-miR-30d-5p
- hsa-miR-30e-5p
- hsa-miR-34b-3p
- hsa-miR-4471
- hsa-miR-503-5p
- hsa-miR-548ad-3p
- hsa-miR-615-3p
- hsa-miR-6853-3p
- hsa-miR-8059
